# sterol biosynthetic process (GO:0016126)

Organism: Homo sapiens
Source: miEAA, GO Annotations indirect mature

microRNAs (138):
- hsa-let-7a-3p
- hsa-let-7b-3p
- hsa-let-7e-5p
- hsa-let-7f-1-3p
- hsa-miR-106a-5p
- hsa-miR-106b-5p
- hsa-miR-1227-3p
- hsa-miR-124-3p
- hsa-miR-1273h-5p
- hsa-miR-130a-3p
- hsa-miR-130b-3p
- hsa-miR-149-3p
- hsa-miR-17-5p
- hsa-miR-1827
- hsa-miR-1910-3p
- hsa-miR-193b-3p
- hsa-miR-1972
- hsa-miR-19a-3p
- hsa-miR-19b-3p
- hsa-miR-203b-3p
- hsa-miR-205-5p
- hsa-miR-20a-5p
- hsa-miR-20b-5p
- hsa-miR-21-5p
- hsa-miR-219b-3p
- hsa-miR-223-3p
- hsa-miR-2467-3p
- hsa-miR-26b-5p
- hsa-miR-27a-3p
- hsa-miR-298
- hsa-miR-29a-3p
- hsa-miR-29b-3p
- hsa-miR-29c-3p
- hsa-miR-300
- hsa-miR-301a-3p
- hsa-miR-301b-3p
- hsa-miR-302f
- hsa-miR-30b-3p
- hsa-miR-30c-1-3p
- hsa-miR-30c-2-3p
- hsa-miR-3120-3p
- hsa-miR-3124-3p
- hsa-miR-3160-3p
- hsa-miR-3160-5p
- hsa-miR-3190-5p
- hsa-miR-3192-5p
- hsa-miR-32-5p
- hsa-miR-329-3p
- hsa-miR-335-5p
- hsa-miR-3612
- hsa-miR-3614-5p
- hsa-miR-362-3p
- hsa-miR-3666
- hsa-miR-3667-3p
- hsa-miR-3667-5p
- hsa-miR-3670
- hsa-miR-3672
- hsa-miR-3682-5p
- hsa-miR-3688-3p
- hsa-miR-3689a-3p
- hsa-miR-3689b-3p
- hsa-miR-3689c
- hsa-miR-381-3p
- hsa-miR-3926
- hsa-miR-3929
- hsa-miR-3973
- hsa-miR-4257
- hsa-miR-4277
- hsa-miR-4295
- hsa-miR-4328
- hsa-miR-4329
- hsa-miR-4478
- hsa-miR-4487
- hsa-miR-454-3p
- hsa-miR-455-3p
- hsa-miR-4649-3p
- hsa-miR-4650-5p
- hsa-miR-4666a-3p
- hsa-miR-4715-3p
- hsa-miR-4719
- hsa-miR-4728-5p
- hsa-miR-4786-5p
- hsa-miR-485-5p
- hsa-miR-498-5p
- hsa-miR-508-5p
- hsa-miR-5093
- hsa-miR-513b-5p
- hsa-miR-519a-3p
- hsa-miR-519b-3p
- hsa-miR-519c-3p
- hsa-miR-519d-3p
- hsa-miR-520g-3p
- hsa-miR-520h
- hsa-miR-526b-3p
- hsa-miR-548s
- hsa-miR-558
- hsa-miR-561-3p
- hsa-miR-5690
- hsa-miR-582-5p
- hsa-miR-584-3p
- hsa-miR-599
- hsa-miR-615-3p
- hsa-miR-6499-3p
- hsa-miR-650
- hsa-miR-6500-3p
- hsa-miR-6511a-5p
- hsa-miR-6512-3p
- hsa-miR-6516-5p
- hsa-miR-665
- hsa-miR-6720-5p
- hsa-miR-6734-3p
- hsa-miR-6771-3p
- hsa-miR-6779-5p
- hsa-miR-6780a-5p
- hsa-miR-6785-5p
- hsa-miR-6788-5p
- hsa-miR-6799-5p
- hsa-miR-6801-5p
- hsa-miR-6849-3p
- hsa-miR-6864-3p
- hsa-miR-6868-3p
- hsa-miR-6883-5p
- hsa-miR-6884-5p
- hsa-miR-6889-3p
- hsa-miR-7106-5p
- hsa-miR-7158-3p
- hsa-miR-7160-5p
- hsa-miR-766-3p
- hsa-miR-769-5p
- hsa-miR-8066
- hsa-miR-8485
- hsa-miR-873-3p
- hsa-miR-887-5p
- hsa-miR-890
- hsa-miR-92a-3p
- hsa-miR-92b-3p
- hsa-miR-93-5p
- hsa-miR-98-3p
